Phenotype: CSF lymphocytic pleiocytosis
Species: Homo sapiens
Database: Human Phenotype Ontology gene annotations
Description: An increased lymphocyte count in the cerebrospinal fluid.
Identifier: HP:0200149
Synonyms: CSF lymphocytosis
Parent terms: is a CSF pleocytosis
Child terms with annotated genes: Chronic CSF lymphocytosis (9)

Genes with this phenotype in their diseases (14):
- TLR3 (toll like receptor 3): Herpes simplex virus encephalitis (ORPHA:1930, very frequent)
- TBK1 (TANK binding kinase 1): Herpes simplex virus encephalitis (ORPHA:1930, very frequent)
- PRRT2 (proline rich transmembrane protein 2): Familial or sporadic hemiplegic migraine (ORPHA:569, frequent)
- ATP1A2 (ATPase Na+/K+ transporting subunit alpha 2): Familial or sporadic hemiplegic migraine (ORPHA:569, frequent)
- TREX1 (three prime repair exonuclease 1): Aicardi-Goutieres syndrome 1 (OMIM:225750, 1/1)
- TICAM1 (TIR domain containing adaptor molecule 1): Herpes simplex virus encephalitis (ORPHA:1930, very frequent)
- TRAF3 (TNF receptor associated factor 3): Herpes simplex virus encephalitis (ORPHA:1930, very frequent)
- CACNA1A (calcium voltage-gated channel subunit alpha1 A): Familial or sporadic hemiplegic migraine (ORPHA:569, frequent)
- SAMHD1 (SAM and HD domain containing deoxynucleoside triphosphate triphosphohydrolase 1): Aicardi-Goutieres syndrome 5 (OMIM:612952, 9/12)
- RNASEH2C (ribonuclease H2 subunit C): Aicardi-Goutieres syndrome 3 (OMIM:610329)
- SCN1A (sodium voltage-gated channel alpha subunit 1): Familial or sporadic hemiplegic migraine (ORPHA:569, frequent)
- UNC93B1 (unc-93B1 regulator of TLR signaling): Herpes simplex virus encephalitis (ORPHA:1930, very frequent)
- IRF3 (interferon regulatory factor 3): encephalopathy, acute, infection-induced (herpes-specific), susceptibility to, 7 (OMIM:616532, 1/1)
- RNASEH2A (ribonuclease H2 subunit A): Aicardi-Goutieres syndrome 4 (OMIM:610333)

Further genes annotated to more specific terms (5):
ADAR, IFIH1, LSM11, RNASEH2B, RNU7-1
